Organism: Candida albicans SC5314
Source: Gene Ontology annotations
Aspect: biological process
Evidence codes: IBA biological aspect of ancestor

Genes annotated directly (2):
- SHP1 (protein phosphatase regulator): involved in, IBA
- USO1 (Uso1p): involved in, IBA

Further genes annotated to more specific terms (24):
SSO2, CAALFM_C113690CA, CAALFM_C504150CA, SEC9, VPS3, KAR3, TIP1, CAALFM_C102510WA, TLG2, CAALFM_CR04410WA, NAG6, C6_01020W_A, CAALFM_C701740CA, KAR5, VPS8, VPS41, SYN8, SEC4, VTI1, CAALFM_C100660CA, CAALFM_C600240CA, PEP12, SEC22, VAM3

GO term: membrane fusion
The membrane organization process that joins two lipid bilayers to form a single membrane.
Identifier: GO:0061025
Synonyms: cellular membrane fusion
Parent terms: is a membrane organization
Child terms with annotated genes: organelle membrane fusion (25)
